# xylitol catabolic process

Organism: Rattus norvegicus
Source: Gene Ontology annotations
Aspect: biological process
Evidence codes: ISO sequence orthology

The chemical reactions and pathways resulting in the breakdown of xylitol, a five-carbon sugar alcohol derived from xylose by reduction of the carbonyl group.

Genes annotated directly (1):
- Sord (sorbitol dehydrogenase): involved in, ISO

Identifier: GO:0051160
Synonyms: L-xylitol breakdown; L-xylitol catabolism; L-xylitol degradation
Parent terms: is a pentitol catabolic process; is a xylitol metabolic process
